Organism: Homo sapiens
Source: Harmonizome dataset HMDB Metabolites of Enzymes
Set type: metabolite
Association: protein-metabolite associations by manual literature curation
Measurement: association by literature curation

Genes (39):
B3GALT5, B3GNT5, CD1A, CD1B, CD1C, CD1D, CD1E, CPTP, GBA2, GBGT1, GLTP, GLTPD2, GM2A, GPAA1, LBP, NPC2, PIGA, PIGB, PIGC, PIGF, PIGG, PIGH, PIGK, PIGL, PIGM,
PIGN, PIGO, PIGP, PIGQ, PIGS, PIGT, PIGU, PIGV, PIGW, PIGX, PIGY, PIGZ, PLEKHA8, PLEKHA8P1

Gene set: Ganglioside GQ1c (d18:0/24:0)
Link: http://www.hmdb.ca/metabolites/HMDB11942
